Relations of Homo sapiens DRC3 in curated interaction databases, through Pathway Commons

DRC3 interacts with ALMS1 (BioGRID) [PMID 33961781]; BRIP1 (BioGRID) [PMID 33961781]; C5orf34 (BioGRID) [PMID 33961781]; CCDC186 (BioGRID) [PMID 33961781]; CCDC22 (BioGRID) [PMID 33961781]; CENPH (BioGRID) [PMID 33961781]; ESPL1 (BioGRID) [PMID 33961781]; FAM83D (BioGRID) [PMID 33961781]; HSPA1A (BioGRID) [PMID 33961781]; HSPA1B (BioGRID) [PMID 33961781]; HSPA7 (BioGRID) [PMID 33961781]; MAP7D1 (BioGRID) [PMID 33961781]; MARCHF7 (BioGRID) [PMID 33961781]; MFHAS1 (IntAct/BioGRID) [PMID 29513927]; MTO1 (BioGRID) [PMID 33961781]; OFD1 (BioGRID) [PMID 33961781]; PER1 (BioGRID) [PMID 33961781]; PRKD2 (BioGRID) [PMID 33961781]; SMG8 (BioGRID) [PMID 33961781]; TIGD5 (BioGRID) [PMID 33961781]; ZNF195 (BioGRID) [PMID 33961781]; ZNF250 (IntAct/BioGRID) [PMID 32296183]; ZNF281 (BioGRID) [PMID 33961781].
DRC3 is in a complex with CCDC65 (IntAct) [PMID 14681455, 37258679]; DRC1 (IntAct) [PMID 14681455, 37258679]; DRC7 (IntAct) [PMID 14681455, 37258679]; EFCAB2 (IntAct) [PMID 14681455, 37258679]; FBXL13 (IntAct) [PMID 14681455, 37258679]; GAS8 (IntAct) [PMID 14681455, 37258679]; IQCA1 (IntAct) [PMID 14681455, 37258679]; IQCD (IntAct) [PMID 14681455, 37258679]; IQCG (IntAct) [PMID 14681455, 37258679]; TCTE1 (IntAct) [PMID 14681455, 37258679].